GO term: TORC1 signaling
Species: Candida parapsilosis CDC317
Database: Gene Ontology annotations
Description: A series of intracellular molecular signals mediated by TORC1; TOR (target of rapamycin) in complex with at least Raptor (regulatory-associated protein of TOR), or orthologs of, and other signaling components.
Identifier: GO:0038202
Synonyms: TORC1 signal transduction
Parent terms: is a TOR signaling
Aspect: biological process
Evidence codes: IEA electronic annotation

Genes annotated directly: acts upstream of or within, IEA (4):
CPAR2_205010, CPAR2_301780, SCH9, TOR1
